growth cone membrane
Rattus norvegicus, Gene Ontology annotations

The portion of the plasma membrane surrounding a growth cone.

Identifier: GO:0032584
Parent terms: is a cellular anatomical structure; part of plasma membrane; part of growth cone
Aspect: cellular component
Evidence codes: IBA biological aspect of ancestor; IDA direct assay; IEA electronic annotation; ISO sequence orthology; ISS sequence or structural similarity

Genes annotated directly (9):
- Exoc7 (exocyst complex component 7): located in, ISO
- Zfyve27 (zinc finger FYVE-type containing 27): is active in, IBA | located in, IDA PMID:17082457; IEA; ISO
- Dcc (DCC netrin 1 receptor): located in, IDA PMID:18691385
- Trpv2 (transient receptor potential cation channel, subfamily V, member 2): located in, ISO
- Flrt3 (fibronectin leucine rich transmembrane protein 3): located in, IEA
- Nectin1 (nectin cell adhesion molecule 1): located in, IDA PMID:18181141
- Lamp5 (lysosome associated membrane protein 5): located in, ISS; IEA; ISO
- Gap43 (growth associated protein 43): located in, IEA
- Exoc4 (exocyst complex component 4): is active in, IBA | located in, ISO
